MP_FAILURE_OF_PALATAL_SHELF_ELEVATION
Mus musculus, MSigDB 2026.2.Mm, Mammalian Phenotype Ontology

the palatal shelves fail to move from a vertical position in the orofacial cavity to a horizontal apposition above the developing tongue

Exact source: MP:0009886

Members (32):
Flna, Golgb1, Prickle1, Gsk3b, Ednrb, Fgfr1, Rfng, Ccn2, Tgfbr3, Foxf2, Gad1, Dhrs3, Tgfb2, Ripk4, Pdgfc, Jag2, Sox2, Zfhx4, Fgf18, Pitx1, Arhgap29, Slc32a1, Loxl3, Mnt, Ror2,
Memo1, Sox5, Hoxa2, Myh10, Tbx10, Tcof1, Irf6
